microRNA set: CAGUCCA
Species: Mus musculus
Database: miEAA, miRBase Seed family mature

microRNAs (1):
- mmu-miR-455-3p
